Flemming body (GO:0090543)
Rattus norvegicus, miEAA, GO Annotations indirect mature

microRNAs (2):
- rno-miR-144-3p
- rno-miR-451-5p
